Organism: Homo sapiens
Source: ChEA3 tissue library, brain
Content: genes co-expressed with the factor in samples of this tissue

Co-expressed genes (300):
FAM241A, FRK, ATP9B, FSIP2, RPAP2, NOPCHAP1, MIPOL1, ADAM32, TMEM212, ASTN2, KYNU, NEDD4, SHISA9, SULT1B1, FAM228B, WDPCP, KIAA1328, ZC3H11D, BLOC1S6, ADAMTSL3, SFT2D2, FBXO15, HLA-DQA1, XAF1, TMEM45A,
SOD2, CFLAR, TBC1D8B, RP11-536C10.3, ZNF471, CCDC144A, MORC4, ODF2L, KPNA5, CYSLTR1, SPTLC3, MYLK3, HTN1, CFAP69, INTU, ANKRD36, SZT2, ANKRD36C, ATXN3, CLN5, CYP3A5, KLRD1, CCDC144BP, ACOT11, ANKRD36B,
REXO1L1P, TCAF2, ZSCAN30, MAB21L3, AP002962.1, FCRL5, CCDC125, PARP15, CFAP54, KCNE4, AL023806.1, TIGD1, RASEF, CCDC169, AP000769.1, AHI1, ASB3, ANKRD36BP2, ATP10B, BDP1, OPHN1, FAM153B, ANKRD26, B4GALNT2, CCDC122,
ERVW-1, ABCA9, RP11-749H20.3, TTN, TRAPPC3L, DNAJC10, EPPIN, ABCC9, TPH2, TMEM182, ARHGAP15, MAGI2, CCDC144CP, ANKRD20A5P, ZNF37A, ORC4, UBE3A, DMAC1P1, PLEKHA5, GADL1, MPV17L, ANKRD20A1, DMD, UNC80, CCDC88A,
ABCA6, RP11-556G22.1, PEAK1, CYB5R4, PNISR, PCLO, POTEC, SPATA6L, CCDC30, CSMD1, ANKRD20A2P, PUS7L, HYDIN2, C4BPB, WTIP, PGM5P2, ZNF638, FAM153A, CPLANE1, ZNF37BP, SHPRH, CSPG4P12, PCNT, PCDHA4, TOGARAM2,
GOLGA8A, POU2AF1, ERC2, MCF2L2, DLGAP2, SLC22A24, SLFN12L, AKR1B15, CYP46A1, SMG1, TFPI, SRD5A1, RP11-153M7.3, STK3, ANKRD20A3P, RP5-926E3.1, GOLGA8B, FTO, CAPS2, NPIPB5, RP11-47I22.4, CATSPER2, HTN3, RNPC3, RP11-455G16.1,
AL596220.1, NXNL2, DPY19L2P1, HLA-V, RBM25, POLR2J3, C4orf50, RP11-124L9.2, MTRFR, IMPDH1P11, SRSF11, GBP4, CCDC171, RP1-130L23.1, USP17L11, NAV3, ANKRD26P3, SMG1P1, SYCP2, AC008072.1, UGGT2, COL24A1, HELB, GCC2, KCNV1,
ACSM2A, R3HDM1, RP11-10G15.4, CCDC90B, USP17L2, CACNA1D, SPINK9, HNRNPA1P54, NTRK3, SPP2, TBC1D32, RP11-216M21.1, LRRK1, TPTEP1, VPS13B, ADGRB3, CCPG1, GALR1, APOL4, CCDC180, DELEC1, CEP290, PPFIA2, FAM153CP, RP11-118G23.4,
KCNB1, ABO, GRM7, USP17L24, USP17L25, USP17L26, RSRP1, ANKRD30BL, CTD-2554C21.2, CH17-472G23.4, SYNE1, N4BP2L2, PPP1R12A, GPS2P2, SLC22A8, LRRC7, ZNF519, IGFL4, CSMD3, TAOK3, RP11-484L7.2, GOLGB1, MBD5, PLCB1, MTUS2,
GLB1L3, CMYA5, CCSER1, CHD9, SMG1P3, VPS13C, ZNF670-ZNF695, JMJD1C, AC026369.1, SNX18P4, FMN1, ANKRD30B, GRIA2, KLF8, NBEA, CHD5, LUC7L3, ALPK1, GSTO2, LST1, RDH16, EML6, LINC02898, ZNF493, EPB41L2,
RP1-76C18.1, GXYLT1P3, CCDC57, RP13-36G14.3, OPRM1, CTD-2146O16.1, LDHAL6CP, MYORG, ZNF382, TEX35, FMO5, GRIK2, HTRA4, RYR2, ANKRD12, AP000438.4, RPS6KA5, L2HGDH, CIT, KALRN, MFAP1P1, TBC1D8, CDC42BPA, DDHD1, EFCAB6,
REV3L, SNX18P3, SLC38A6, LCLAT1, USP8, HACD4, ZDHHC11B, MUC20, PCM1, DST, SCART1, FLRT2, HHLA1, RGPD5, SLC16A7, BAZ2B, CNTNAP3B, ARID4A, KMT2C, AC008565.1, SBF1P1, RP11-146D12.6, RP11-327I22.3, NFAT5, MROH7

Transcription factor: REL (REL proto-oncogene, NF-kB subunit)
